Organism: Homo sapiens
Source: Probes & Drugs

Targets (5):
- ALDH1A1 (aldehyde dehydrogenase 1 family member A1): biochemical pActivity 7.6
- FBXO3 (F-box protein 3): biochemical pActivity 4.9
- HSD17B10 (hydroxysteroid 17-beta dehydrogenase 10): biochemical pActivity 4.8
- HTT (huntingtin): biochemical pActivity 6.25
- MAPT (microtubule associated protein tau): biochemical pActivity 6.1

Compound: PD228713
